Organism: Homo sapiens
Source: Harmonizome dataset DISEASES Text-mining Gene-Disease Association Evidence Scores
Set type: disease
Association: gene-disease associations from automated text-mining of biomedical literature
Measurement: association by text-mining

Genes (116):
F8 HBA1 HBA2 CD34 PROX1 VWF IL2 KDR L1CAM FAM133B TP53 FOXO4 PDPN FLT4 CD68 TIE1 KIT VEGFA MTOR NUTM2B FLT1 MYOG NFATC3 APIP PDGFRA
KRT7 SMARCAD1 NUTM2A EMCN CLDN5 KCTD12 LYVE1 FGF2 TLE3 UBASH3B TEK CTAG1A SFRP2 MLANA CTAG1B VEGFC TGM4 LYZ MCAM SLC35G5 KRT20 ANGPT4 TCL1B FSCN3 PTPRC
ENG FSCN2 KITLG PIGF CAMTA1 CD163 HRAS MB MYOD1 THBD HOXD3 TG MIB1 ANKRD2 ENO2 KRT8 VMP1 PTPRB LRRC4C FSCN1 AKT1 HOXB3 CDH5 WT1 CLEC2A
CLDN2 C1QTNF12 ANKRD1 CYP2E1 ALPG F7 ALPP ALPL ROS1 ANGPT2 SKI CDKN2A ANO1 KRT5 AFP EIF4EBP1 SMUG1 NF1 WWTR1 S1PR1 NAB2 GFAP KRT18 SHD SHB
KRAS RAET1E PTEN PTK2 MPG SMARCB1 WASF3 HAS1 FRY ATF1 CCND1 KRT19 WDFY2 TMEM51 HARS1 CDK4

Set: angiosarcoma
A malignant tumor arising from the endothelial cells of the blood vessels. Microscopically, it is characterized by frequently open vascular anastomosing and branching channels. The malignant cells that line the vascular channels are spindle or epithelioid and often display hyperchromatic nuclei. Angiosarcomas most frequently occur in the skin and breast. Patients with long-standing lymphedema are at increased risk of developing angiosarcoma. (Experimental Factor Ontology, EFO_0003968)
